Organism: Escherichia coli K-12
Source: Gene Ontology annotations
Aspect: cellular component
Evidence codes: IDA direct assay; IPI physical interaction

Genes annotated directly (2):
- ahpC: part of, IDA PMID:25372677; IPI PMID:25372677
- ahpF: part of, IDA PMID:25372677; IPI PMID:25372677

GO term: alkyl hydroperoxide reductase complex
An enzyme complex, usually a homodimer, which directly reduces cellular levels of organic hydroperoxides.
Identifier: GO:0009321
Parent terms: is a protein-containing complex; part of cytoplasm
